Organism: Mus musculus
Source: MSigDB 2026.2.Mm, Mammalian Phenotype Ontology

Members (47):
Adnp, Akr1c14, Ank2, Arhgap32, Cacna1c, Celf6, Chrm5, Cntnap2, Cttnbp2, Dlg4, Dlgap4, Dnmt3a, Dyrk1a, Elp2, Fmr1, Foxp2, Gch1, Gnb1, Grin1, Gskip, Hnrnpu, Iqsec2, Lbr, Lrfn2, Mkks,
Ndufs4, Nexmif, Nlgn3, Nlgn4l, Nr2f1, Nsf, Oxtr, Plp1, Prex1, Sh3rf2, Shank2, Shank3, Slc6a4, Slc9a9, Tacr1, Taok1, Tbr1, Tbx1, Tcf20, Tcf4, Tor1a, Ube3b

Set: MP_DECREASED_VOCALIZATION
decrease in the production of vocal sound
Exact source: MP:0020351
